ammonium transmembrane transport
Danio rerio, ZFIN single-gene phenotypes, by affected structure or process

The process in which ammonium is transported across a membrane. Ammonium is the cation NH4+.

Identifier: GO:0072488
Synonyms: ammonium membrane transport
Parent terms: is a transmembrane transport; is a nitrogen compound transport
Aspect: biological process

Genes whose perturbation gives this phenotype (6):
- rhcgb (Rh family C glycoprotein b): (decreased process quality) AB + MO1-rhcgb ZDB-PUB-111027-2
- slc9a3.2 (solute carrier family 9 member A3, tandem duplicate 2): (decreased process quality) AB + MO2-slc9a3.2 ZDB-PUB-111027-2
- rhcgl1 (Rh family, C glycoprotein, like 1): (decreased process quality) WT + MO1-rhcgl1 ZDB-PUB-110816-8; (decreased rate) WT + MO1-rhcgl1 ZDB-PUB-090318-12
- rhbg (Rh family B glycoprotein): (decreased rate) WT + MO1-rhbg ZDB-PUB-090318-12
- aqp1a.1 (aquaporin 1 (Colton blood group) a, tandem duplicate 1): (decreased process quality) WT + MO1-aqp1a.1 ZDB-PUB-151218-1
- rhag (Rh associated glycoprotein): (decreased rate) WT + MO1-rhag ZDB-PUB-090318-12
